# aminopeptidase activity (GO:0004177)

Organism: Caenorhabditis elegans
Source: WormEnrichr library Coexpression Predicted GO Molecular Function 2018
Set type: genes predicted for the term from their co-expression with genes already linked to it

Genes (195):
aat-4 aat-6 abce-1 abhd-3.2 abt-4 AC3.5 acl-7 aco-2 acox-1.2 acox-1.4 acox-1.5 adk-1 ads-1 alh-12 alh-3 alh-6 amt-4 anmt-2 apy-1 aqp-7 aqp-8 asb-2 asp-1 asp-2 asp-3
asp-5 atad-3 B0303.11 bar-1 bcat-1 best-14 bli-3 C04E12.4 C14H10.3 C18B2.5 C26B9.5 C31H5.6 C38H2.2 C45E5.1 cah-4 cept-1 cest-1.2 cest-13 cest-2.2 coq-8 cpna-1 cpr-4 cpr-5 cpz-2 csq-1
ctsa-1.1 ctsa-1.2 ctsa-2 ctsa-3.1 ctsa-4.1 cyp-33C9 cyp-35A2 daf-9 dapk-1 dhcr-24 dhs-3 dnpp-1 dpyd-1 ech-5 eelo-2 eif-3.H elo-2 elo-3 elo-5 elo-6 endu-2 eppl-1 eps-8 exc-15 F09E5.3
F22E12.1 F32H5.1 F35C8.5 F56F10.1 famk-1 fard-1 fce-1 fshr-1 fut-1 fut-8 gba-1 gba-4 gcp-2.1 gcst-1 ges-1 gldc-1 glt-1 gly-5 gly-8 gon-1 got-1.2 gst-36 gta-1 haao-1 haf-4
haf-9 hex-2 him-4 hmit-1.3 hpd-1 hrg-7 hyl-2 inx-15 inx-16 ipgm-1 itr-1 K02F3.2 K12H4.7 kat-1 kcc-1 kcc-2 lev-11 ltah-1.2 mca-2 mct-3 mct-4 mppa-1 mrp-1 mrp-3 mup-2
mxl-3 nas-37 nduf-9 nep-2 nhr-8 nhx-2 nhx-8 nkb-3 ntfc-1 nuo-5 oatr-1 pbo-4 pcp-1 pcp-2 pcp-3 pcp-4 pept-1 pept-3 pgp-12 pgp-3 pmt-1 pmt-2 prdh-1 ptc-3 R07E3.1
R09F10.1 rhr-1 sdha-1 slc-36.2 slcf-1 sma-5 spg-7 spl-1 srf-3 sulp-7 T10H10.2 T16G12.1 tba-4 tdo-2 tnt-2 tpi-1 trak-1 tufm-1 ugt-12 ugt-16 ugt-17 ugt-21 ugt-22 ugt-30 ugt-44
ugt-48 ugt-58 ugt-6 ugt-65 unc-54 vha-11 vha-12 vha-16 vha-4 vha-5 vha-6 Y16B4A.2 Y32F6A.4 Y32F6B.1 Y47G6A.19 Y47G6A.5 Y7A5A.1 ZC434.9 zipt-13 zipt-2.1
